Compounds and their targets, DGIdb
Organism: Homo sapiens

APX-3330: APEX1 (inhibitor; ChEMBL, TTD)
PMID28350212-Compound-1: APH1A (TTD)
PMID28350212-Compound-12: APH1A (TTD)
PMID28350212-Compound-15: APH1A (TTD)
PMID28350212-Compound-16: APH1A (TTD)
PMID28350212-Compound-22: APH1A (TTD)
PMID28350212-Compound-23: APH1A (TTD)
PMID28350212-Compound-18: APH1A (TTD)
PMID28350212-Compound-20: APH1A (TTD)
PMID28350212-Compound-24: APH1A (TTD)
PMID28350212-Compound-25: APH1A (TTD)
PMID28350212-Compound-30: APH1A (TTD)
PMID28350212-Compound-21: APH1A (TTD)
PMID28350212-Compound-35: APH1A (TTD)
PMID28350212-Compound-13: APH1A (TTD)
PMID28350212-Compound-19: APH1A (TTD)
PMID28350212-Compound-36: APH1A (TTD)
PMID28350212-Compound-7: APH1A (TTD)
Sulfonamide derivative 15: APH1A (TTD)
APELIN: APLNR (agonist; ChEMBL)
CYCLOUREA APELIN-12 (1-7): APLNR (agonist; GuideToPharmacology)
[3H](PYR1)[MET(0)11]-APELIN-13: APLNR (agonist; GuideToPharmacology)
[125I](PYR1)APELIN-13: APLNR (agonist; GuideToPharmacology)
COMPOUND 14A [PMID: 34795866]: APLNR (agonist; GuideToPharmacology)
[PYR1]APELIN-13: APLNR (agonist; GuideToPharmacology)
E339-3D6: APLNR (agonist; GuideToPharmacology)
COMPOUND 40 [PMID: 34982553]: APLNR (agonist; GuideToPharmacology)
COMPOUND 39 [PMID: 34982553]: APLNR (agonist; GuideToPharmacology)
CMF-019: APLNR (agonist; GuideToPharmacology)
APELIN-17: APLNR (agonist; GuideToPharmacology)
MM07: APLNR (agonist; GuideToPharmacology)
APELIN-13: APLNR (agonist; GuideToPharmacology)
APELIN-36: APLNR (agonist; GuideToPharmacology)
COMPOUND 1 [PMID: 25241924]: APLNR (agonist; GuideToPharmacology)
ELABELA/TODDLER-21: APLNR (agonist; GuideToPharmacology)
BMS-986224: APLNR (agonist; GuideToPharmacology)
[125I]APELIN-13: APLNR (agonist; GuideToPharmacology)
APELIN RECEPTOR EARLY ENDOGENOUS LIGAND: APLNR (agonist; GuideToPharmacology)
ML233: APLNR (agonist; GuideToPharmacology)
ELABELA/TODDLER-32: APLNR (agonist; GuideToPharmacology)
